Organism: Danio rerio
Source: FishEnrichr library Phenotype GeneRIF Predicted zscore
Set type: genes predicted for the term from their co-expression with genes already linked to it

Genes (102):
abcc6a, ackr3b, ajuba, aqp3a, atoh8, boc, cav1, cav3, cavin1b, ccn2a, cd2ap, cdh2, cdon, cemip2, col10a1a, col11a2, col18a1a, col1a1b, col2a1a, col4a5, col4a6, col9a1b, creb3l2, dla, dld,
dlx3b, dlx5a, egf, enc3, entpd5a, epha4a, ewsr1a, fabp7a, fgfr2, fgfr3, foxc1b, frem1b, fzd2, fzd7a, fzd8a, gli2a, gli2b, hapln1a, hey1, hoxd4a, igf2bp1, ihhb, ism1, itga6b, itgb3a,
jun, jupa, lamb1a, lfng, lum, mdka, meis1b, meis3, mespbb, mgp, mmp14a, mmp2, nanos1, net1, neurog1, ngs, nog2, notch3, nr2e1, nr2f1a, ntn1b, ntn2, pard6gb, pcdh18b, plod1a,
pou3f2b, ptch2, rasl11b, s1pr1, sdc2, sema3d, serpinh1b, sfrp5, shhb, slc1a2b, slc26a2, slc4a4a, slit3, smad1, smyhc1, sox9a, sparc, sulf1, tgfb3, tp63, twist3, wls, wnt16, wnt3, yap1,
zbtb16a, znf503

Set: cranial neural crest cell
